Organism: Homo sapiens
Source: Gene Ontology annotations
Aspect: biological process
Evidence codes: IDA direct assay; IEA electronic annotation; IMP mutant phenotype; ISS sequence or structural similarity

Genes annotated directly (5):
- FGF2 (fibroblast growth factor 2): involved in, IEA
- MSI2 (musashi RNA binding protein 2): involved in, IEA
- PTPRC (protein tyrosine phosphatase receptor type C): involved in, IMP PMID:21911094
- SHH (sonic hedgehog signaling molecule): involved in, ISS; IEA
- WNT7A (Wnt family member 7A): involved in, IDA PMID:12843296

Further genes annotated to more specific terms (39):
- ARB2A (ARB2 cotranscriptional regulator A)
- CDC42 (cell division cycle 42)
- CDH2 (cadherin 2)
- CORO1C (coronin 1C)
- CYP26C1 (cytochrome P450 family 26 subfamily C member 1)
- EDN1 (endothelin 1)
- EDNRA (endothelin receptor type A)
- ERBB4 (erb-b2 receptor tyrosine kinase 4)
- FGF12 (fibroblast growth factor 12)
- FN1 (fibronectin 1)
- FOLR1 (folate receptor alpha)
- GDNF (glial cell derived neurotrophic factor)
- GFAP (glial fibrillary acidic protein)
- HAND2 (heart and neural crest derivatives expressed 2)
- HTR2B (5-hydroxytryptamine receptor 2B)
- JAG1 (jagged canonical Notch ligand 1)
- KBTBD8 (kelch repeat and BTB domain containing 8)
- KLHL12 (kelch like family member 12)
- NOLC1 (nucleolar and coiled-body phosphoprotein 1)
- NRG1 (neuregulin 1)
- NRP1 (neuropilin 1)
- NRP2 (neuropilin 2)
- NRTN (neurturin)
- PDCD6 (programmed cell death 6)
- PEF1 (penta-EF-hand domain containing 1)
- PHACTR4 (phosphatase and actin regulator 4)
- PHOX2B (paired like homeobox 2B)
- PITX2 (paired like homeodomain 2)
- RADIL (Rap associating with DIL domain)
- SEMA3A (semaphorin 3A)
- SEMA3C (semaphorin 3C)
- SEMA3D (semaphorin 3D)
- SEMA3F (semaphorin 3F)
- SNAI2 (snail family transcriptional repressor 2)
- SOX10 (SRY-box transcription factor 10)
- SOX8 (SRY-box transcription factor 8)
- TAPT1 (transmembrane anterior posterior transformation 1)
- TBX1 (T-box transcription factor 1)
- TCOF1 (treacle ribosome biogenesis factor 1)

GO term: stem cell development
The process whose specific outcome is the progression of the stem cell over time, from its formation to the mature structure. Cell development does not include the steps involved in committing a cell to its specific fate.
Identifier: GO:0048864
Parent terms: is a cell development; part of stem cell differentiation
Child terms with annotated genes: neural crest cell development (40)
